Ondatra zibethicus: curated Gene Ontology annotations
Source: UniProt-GOA
Evidence codes: ISS sequence or structural similarity

removal of superoxide radicals (biological process, GO:0019430)
- MB (Myoglobin): involved in, ISS

sarcoplasm (cellular component, GO:0016528)
- MB: located in, ISS

nitrite reductase activity (molecular function, GO:0098809)
- MB: enables, ISS

oxygen carrier activity (molecular function, GO:0005344)
- MB: enables, ISS

peroxidase activity (molecular function, GO:0004601)
- MB: enables, ISS
